Set: igm immunoglobulin complex, circulating
Species: Homo sapiens
Database: Harmonizome dataset GO Cellular Component Annotations 2015
Description: A polymer of five or six IgM core units each composed of two identical immunoglobulin heavy chains of the IgM isotype and two identical immunoglobulin light chains, held together by disulfide bonds; the individual IgM core units are held together via disulfide bonds with a single J chain polypeptide acting as a bridge between two of the polymeric units. Circulating IgM is present in the extracellular space, in mucosal areas or other tissues, or in the blood or lymph. (Gene Ontology, GO_0071754)
Link: http://amigo.geneontology.org/amigo/term/GO:0071754
Set type: cellular component

Genes (1):
- JCHAIN (joining chain of multimeric IgA and IgM)
